# Liver Failure

Organism: Homo sapiens
Source: Enrichr library GeDiPNet 2023
Set type: genes associated with a disease
Resource: http://gedipnet.bicnirrh.res.in/

Genes (171):
IKZF1, IL1RN, PEX11B, MT-ND4, CPT1A, PEX16, NHLRC1, VEGFA, GPR35, MT-ND6, DAXX, MT-ND2, FECH, HADH, WARS2, PEX14, WRAP53, ACVRL1, RYR1, MAOA, IL12A, NBAS, FH, TMEM67, MT-ATP6,
TNF, FAH, ACAD9, OTC, MT-TL1, ALG6, LARS1, ABCD3, TERT, MT-TW, KRT8, NR1H4, SERPINA1, MMEL1, EIF2AK3, FAS, ORM1, PEX26, IFT122, NHP2, SMPD1, MAPK8, PORCN, CD74, OSTM1,
DGUOK, SCO1, GDF2, SCYL1, ATRX, GPNMB, PEX13, BSCL2, JAK2, KRT18, TNPO3, CAST, USB1, TFAM, MEFV, ALG9, FST, HLA-B, IFT172, DKC1, ATP7B, SPIB, TRMU, CACNA1S, SLC25A20,
ALB, PEX19, GBA1, MPI, GALT, POLG2, CYP7B1, CYC1, SMAD4, INS, PEX3, TERC, NOS1, RINT1, F13A1, AKR1D1, ABCB4, INPP5E, PEX5, MT-ND5, HSD3B7, ENG, HGF, NDUFS4, IL12RB1,
F2, PEX2, HADHB, PCK1, MPV17, BTNL2, TCF4, HADHA, MOGS, PANX1, MT-ND1, CPT2, PEX12, ALG8, PCK2, TINF2, F13B, SP110, PEX1, SLC25A15, PEX10, POMC, NOP10, MT-TV, INHBA,
ALMS1, PPARG, POU2AF1, GC, GBE1, MT-TK, TJP2, EPM2A, PARN, LIPA, COQ2, MRPS7, SC5D, RTEL1, GFER, CAVIN1, TNFSF15, RPGRIP1L, ITCH, IL21R, CC2D2A, F5, PEX6, SERPINC1, MST1,
CAV1, POLG, AGPAT2, VPS13A, GFM1, CTC1, SKIC3, HLA-DRB1, MT-ND3, TSPO, FASLG, CSF3, PTPN22, ALG1, SLC7A7, ALDOB, DLD, FOS, IRF5, ACADM, AMACR
